# NCAM Signaling For Neurite Out-Growth R-HSA-375165

Organism: Homo sapiens
Source: Enrichr library Reactome 2022
Set type: genes taking part in a curated pathway
Resource: https://reactome.org/download-data

Genes (57):
- AGRN (agrin)
- ARTN (artemin)
- CACNA1C (calcium voltage-gated channel subunit alpha1 C)
- CACNA1D (calcium voltage-gated channel subunit alpha1 D)
- CACNA1G (calcium voltage-gated channel subunit alpha1 G)
- CACNA1H (calcium voltage-gated channel subunit alpha1 H)
- CACNA1S (calcium voltage-gated channel subunit alpha1 S)
- CACNB1 (calcium voltage-gated channel auxiliary subunit beta 1)
- CACNB2 (calcium voltage-gated channel auxiliary subunit beta 2)
- CACNB3 (calcium voltage-gated channel auxiliary subunit beta 3)
- CACNB4 (calcium voltage-gated channel auxiliary subunit beta 4)
- CNTN2 (contactin 2)
- COL4A1 (collagen type IV alpha 1 chain)
- COL4A2 (collagen type IV alpha 2 chain)
- COL4A3 (collagen type IV alpha 3 chain)
- COL4A4 (collagen type IV alpha 4 chain)
- COL4A5 (collagen type IV alpha 5 chain)
- COL6A1 (collagen type VI alpha 1 chain)
- COL6A2 (collagen type VI alpha 2 chain)
- COL6A3 (collagen type VI alpha 3 chain)
- COL6A5 (collagen type VI alpha 5 chain)
- COL6A6 (collagen type VI alpha 6 chain)
- COL9A1 (collagen type IX alpha 1 chain)
- COL9A2 (collagen type IX alpha 2 chain)
- COL9A3 (collagen type IX alpha 3 chain)
- CREB1 (cAMP responsive element binding protein 1)
- ENTHD1 (ENTH domain containing 1)
- FGFR1 (fibroblast growth factor receptor 1)
- FYN (FYN proto-oncogene, Src family tyrosine kinase)
- GDNF (glial cell derived neurotrophic factor)
- GFRA1 (GDNF family receptor alpha 1)
- GFRA2 (GDNF family receptor alpha 2)
- GFRA4 (GDNF family receptor alpha 4)
- GRB2 (growth factor receptor bound protein 2)
- HRAS (HRas proto-oncogene, GTPase)
- MAPK1 (mitogen-activated protein kinase 1)
- MAPK3 (mitogen-activated protein kinase 3)
- NCAM1 (neural cell adhesion molecule 1)
- NCAN (neurocan)
- NRAS (NRAS proto-oncogene, GTPase)
- NRTN (neurturin)
- PRNP (prion protein (Kanno blood group))
- PSPN (persephin)
- PTK2 (protein tyrosine kinase 2)
- PTPRA (protein tyrosine phosphatase receptor type A)
- RPS6KA5 (ribosomal protein S6 kinase A5)
- SOS1 (SOS Ras/Rac guanine nucleotide exchange factor 1)
- SPTA1 (spectrin alpha, erythrocytic 1)
- SPTAN1 (spectrin alpha, non-erythrocytic 1)
- SPTB (spectrin beta, erythrocytic)
- SPTBN1 (spectrin beta, non-erythrocytic 1)
- SPTBN2 (spectrin beta, non-erythrocytic 2)
- SPTBN4 (spectrin beta, non-erythrocytic 4)
- SPTBN5 (spectrin beta, non-erythrocytic 5)
- SRC (SRC proto-oncogene, non-receptor tyrosine kinase)
- ST8SIA2 (ST8 alpha-N-acetyl-neuraminide alpha-2,8-sialyltransferase 2)
- ST8SIA4 (ST8 alpha-N-acetyl-neuraminide alpha-2,8-sialyltransferase 4)
